# ZNF548 (zinc finger protein 548)

Organism: Homo sapiens
Source: ChEA3, GTEx co-expression library
Content: the 300 genes whose expression follows the factor's most closely across GTEx samples

Co-expressed genes (300):
ETS1, GARRE1, UHRF2, MYCT1, CTDSPL2, SDE2, NPAT, PHC3, PML, KMT2E, ZNF136, SRSF3, SWAP70, SP100, ZNF354B, CBLB, APOL3, FNBP4, CCNL1, RICTOR, UVRAG, SRSF4, YKT6, SPRY1, PHIP,
SNRK, BTG1, CNOT6L, ARHGAP17, GIMAP5, RASSF1, ZNF791, LSM8, ZNF550, SP3, RSRC2, DDA1, DENND4C, ZNF160, PTPN12, MMRN2, GON4L, DENND6A, CLPTM1, ARNT, LANCL2, ARHGAP29, ADCY4, TXNL4A, BTN2A1,
PAN3, ERI3, EMSY, BTN2A2, XRN1, ADGRL4, MIEN1, CLEC1A, MIDEAS, TAF1, SEC24B, CLCN3, RNF19A, HLA-F-AS1, SLFN11, TENT2, WSB2, CCDC50, LRCH1, LATS1, JMJD1C, PIK3R2, ZNF347, MLF2, COX6A1,
HID1-AS1, INO80D, NACC1, CARD8, ZCCHC8, GET3, ZC3H7A, EPC1, ARV1, POLR3H, NR3C1, ROBO4, TUSC2, YWHAE, IL15, STOML1, ELF1, CDK5, IL3RA, EVI5L, RNF122, ZNF12, WASHC4, PLEKHG1, TIE1,
JAK1, MAML2, TNFAIP3, SENP7, FLI1, BNIP2, FGD5, NIPBL, PLEKHG2, CMAS, TOLLIP, PEX10, ATP6V1D, PHF3, PTPA, CHD1, KLF6, TCIM, PRP4K, KAT6A, HSPBP1, ARF3, DRAM2, CCNT1, CAVIN2,
ZNF850, MDM4, CLK1, NCOA3, IQCE, ATAD2B, DLL4, MLST8, HDAC11, FAM241A, GNG11, ATXN3, NF2, RLF, SCARF1, DNAJC5, NPIPB4, PEX11B, RBMS1, C1orf122, NAA38, PRPF3, KIF3B, ABHD8, SERP2,
SP140L, ZNF266, NEDD9, EBF1, PPP1R26, HLA-F, DIPK2B, GABPA, KLF7, TMEM9, CWC22, CNOT2, MYSM1, ODF2L, CIITA, MON1A, GVINP1, AP1S1, OGT, TRAF6, TSPAN4, BTN3A3, IKBKB, SCAF11, ERICH1,
ZBTB1, MED12, INPP5B, RAP1B, SOX17, TRUB2, MDFIC, PPP2R2B, BTRC, PIN1, LRRC8C, PIK3CA, CTC1, HDAC7, RBMS2, RELA, CLEC2B, ZNF841, RNF187, SIAH1, CLIC2, HLA-DMA, HSBP1, PPP2R2C, CFLAR,
GET1, ARHGEF15, PYCR3, MAFF, ZBTB25, RFTN1, FBXL19, ARNT2, PHYHIPL, SRSF7, FBXO2, PCYT1B, ATP6V1F, HACD3, MORN4, CDH5, PTPRN2, STK32C, NABP2, ELOB, SPATA2, EBF3, CMTM4, CEP15, LCMT1,
PKN3, PPP4R3A, RASA2, ABCA6, VPS13C, ZNF792, CD34, ZNF343, DDX39B, C18orf32, PEAR1, ATF7, ING3, NEMP1, ABAT, ATP6V1H, CDK2, SNORA27, SRRM1, ATP13A2, ZNF274, ALG13, ZMYM5, ZNF256, FDX2,
RAB11FIP4, CSTPP1, ATMIN, ATXN7, ARID4A, ABCA9, WDFY1, CWF19L2, CTNNA2, DYNLL1, SF3B1, DYNLL2, ZNF428, ZNF224, BSCL2, ANGPTL2, ABHD12, EPB41L1, USP36, ZNF460, ACOT7, ATXN7L3, ZNF234, CYYR1, COPS9,
LAGE3, SPHK2, RIC1, CTNND2, DPP10, BTN2A3P, ADORA1, ELFN2, EIPR1, BTBD9, COA3, BCLAF1, BRD3OS, NUP153, ZNF808, NKTR, CREB1, JUN, DDAH1, PCAT19, TMEM222, ARHGAP35, GRIA3, FOXJ3, PPIG
